hepatocellular carcinoma
Homo sapiens, Enrichr library OMIM Expanded

Set type: genes associated with a disease
Resource: http://www.omim.org/downloads

Genes (85):
ADCY1, ADCY2, ADCY5, ADORA2A, ADRB2, AHR, AIP, AKAP13, APC, ARHGEF4, ARNT, AXIN2, BUB1, CASP8, CAV1, CAV3, CCND1, CDK1, CDX2, CEBPA, CGA, CREB1, CREBBP, CRHR1, CSNK2A1,
CSNK2A2, CTBP1, CTNNB1, CXCR2, DRD1, DRD2, EGFR, EP300, FOS, FUS, GIPC1, GNAI2, GNAQ, GNAS, GTF2B, HDAC2, HMGA2, HNF1A, HNF1B, HNF4A, HSP90AA1, IGF1R, IGF2R, IQGAP1, JAK1,
JAK2, KPNA2, LCO, LHB, LHCGR, MEN1, MET, NCOR2, NFKB1, NHERF1, NR2F1, OPRD1, PDGFRL, PIK3CA, PIK3R1, PLAG1, POU2F1, PPARA, PPP2CA, PRKACA, PTGIR, PTK2, PTPN13, PTPRK, PTPRU,
RELA, RGS18, SMAD1, STAT3, TFAP2A, THRA, TP53, TSHB, TSHR, VIPR1
